ZNF706 (zinc finger protein 706)
Homo sapiens, ChEA3 tissue library, prostate

Content: genes co-expressed with the factor in samples of this tissue

Co-expressed genes (300):
ERP44, EMC2, ZFAND1, VPS29, ATP6V1G1, RAB9A, DYNLT3, MSL3, YWHAZ, ARPC3, EBAG9, SYPL1, CETN2, RIPK2, SEC61B, PCNP, SNRPB2, TFG, ARL8B, SLC35B3, RBIS, RAB5A, MKKS, RPL30, POLR2K,
GOLGA7, DYNLT1, ZC2HC1A, TM2D2, RNF139, ARF4, SBDS, RBM3, IER3IP1, OCIAD2, HIGD1A, UQCRB, CLDND1, TRAM1, RRAGB, RAB18, ENY2, ESRP1, ATG5, NRBF2, EIF1AY, RALA, DSTN, OFD1, RAB1A,
SMAP1, LURAP1L, NXT2, AZI2, TMSB4X, CHMP2B, RBX1, UBE2D1, TMEM230, VCF2, INHBA, EXOC1, AP3S1, OSTF1, FABP5P7, TCEAL9, CFAP53, SELENOS, PSMA1, RGS10, SNX3, EIF3H, CHMP5, UBE2N, SELENOK,
IFNGR1, EIF3E, NCK1, NMRK1, RAB32, SEC61G, COMMD6, COX6C, RPL7, P4HA1, SDR16C5, DECR1, NAA20, RWDD1, MYL12B, IFT57, LAMTOR3, FUNDC1, ATP6AP2, CERS3, FTH1, COPS5, SEM1, EIF2B1, FABP5,
CAPNS2, CLMB, RNF19A, DNAJB9, MED30, TCEAL8, TANK, PRPF39, RP11-217O12.1, IL1RN, PFDN5, TVP23B, RND3, SNAI2, PSME2, RP11-352E6.2, SRI, CDK2AP1, UBE2V2, TMEM39A, RP11-572P18.1, RAB2A, GJB6, LGALS7, PRKRA,
ABITRAM, SLC31A2, TATDN1, NUDT11, PI3, RIDA, ZNF251, AP1S2, DERL2, SAT1, TBC1D23, INSIG2, OSTC, TXNL1, PDCD10, CCL20, IL18, XPA, MRPS28, DAD1, YPEL5, TM4SF1, THAP2, SERPINB5, PSMC6,
CNIH1, ANKRD46, CPA2, PDHA1, PNPLA8, ESD, FAM32A, ITM2B, PRDX4, SKP1, VPS28, LGALS7B, SLC25A14, SFT2D1, PSMA3, SERPINB7, CXCL2, MORF4L2, MED10, SUMO1, S100A10, TNFAIP8, ATP6V1D, DERL1, EIF1AX,
IFNGR2, AC004231.7, RARS2, ITPA, TCEAL1, TMEM50B, TXNDC9, ZNF700, SNX16, IGBP1, WASHC5, GSDMC, SH3GL2, CXCL3, LRP11, CA12, TM9SF2, SERPINB8, MPC1, ALG2, TMEM87A, RAB6A, YIPF6, OXR1, TPD52,
DYNC1I2, CD63, TNF, THOC7, CSTA, ERICH5, TASP1, CLTRN, SPINK6, BRK1, TSR2, PSMB1, RWDD4, NDUFB9, ATP6V1C1, MRPL13, DDX5, NIT2, RP11-114H23.3, TXN, CGRRF1, PEX2, LAS1L, KDM3A, BCAP29,
RP11-95M15.2, MARCKS, SPAG1, MTERF3, SSR4, ARL16, CDK7, MYDGF, PTRH2, GPR87, FEZ1, UXT, MAP1LC3B, ARMCX6, OSER1, PYROXD1, RAB14, PRNP, ERO1A, DTD1, GLT8D1, PDZD11, ABI1, CHIC2, HNRNPDL,
S100A14, EDEM1, KCMF1, CCNC, BHLHE41, NET1, IL36G, MANF, LDHA, UBE2A, UBE2D3, REXO2, ATP5MC1P6, SUGCT, ANKRD49, PBDC1, GOLT1B, WWP1, KPNA1, IMPA1, VAMP8, AK6, ZNF182, LMBRD1, VAMP7,
FGFR1OP2, TGDS, UBE2D2, RNF170, RTRAF, RNFT1, ALG5, TMEM9B, RP13-347D8.1, G0S2, AREG, SLC20A1, USO1, TAF9B, NDUFA10, SPINK5, RIOK3, VPS26A, SQLE, ZNF165, HPRT1, ARLN, BARX1, RNF13, DERA
